Organism: Homo sapiens
Source: miEAA, miRWalk GO mature

microRNAs (76):
hsa-miR-424-5p, hsa-miR-130a-3p, hsa-miR-140-5p, hsa-miR-19b-3p, hsa-miR-25-3p, hsa-miR-200b-3p, hsa-miR-9-5p, hsa-miR-181c-5p, hsa-miR-92a-3p, hsa-miR-126-3p, hsa-miR-330-5p, hsa-miR-183-5p, hsa-miR-199a-5p, hsa-miR-142-3p, hsa-miR-615-3p, hsa-miR-196a-5p, hsa-miR-125b-5p, hsa-miR-200c-3p, hsa-miR-346, hsa-miR-186-5p, hsa-miR-130b-3p, hsa-miR-192-5p, hsa-miR-21-5p, hsa-miR-129-5p, hsa-miR-193b-3p,
hsa-miR-215-5p, hsa-miR-335-5p, hsa-miR-33a-5p, hsa-miR-29a-3p, hsa-miR-93-5p, hsa-miR-20a-5p, hsa-miR-100-5p, hsa-miR-484, hsa-miR-522-3p, hsa-miR-374b-5p, hsa-miR-34b-3p, hsa-miR-125a-5p, hsa-miR-149-5p, hsa-miR-26a-5p, hsa-miR-340-5p, hsa-mir-31, hsa-miR-34a-5p, hsa-miR-302c-3p, hsa-miR-378a-3p, hsa-miR-429, hsa-miR-124-3p, hsa-miR-7-5p, hsa-miR-363-3p, hsa-miR-18a-5p, hsa-miR-16-5p,
hsa-miR-10a-5p, hsa-miR-128-3p, hsa-miR-93-3p, hsa-miR-342-3p, hsa-miR-31-5p, hsa-miR-98-5p, hsa-miR-26b-5p, hsa-miR-122-5p, hsa-miR-375-3p, hsa-miR-148b-3p, hsa-let-7i-5p, hsa-miR-155-5p, hsa-miR-181a-5p, hsa-miR-1-3p, hsa-let-7d-5p, hsa-miR-320a-3p, hsa-miR-34c-5p, hsa-miR-27a-3p, hsa-miR-423-5p, hsa-miR-17-5p, hsa-miR-19a-3p, hsa-miR-30a-5p, hsa-miR-223-3p, hsa-miR-145-5p, hsa-miR-204-5p,
hsa-miR-19b-1-5p

microRNA set: GO0048286 lung alveolus development
